Organism: Candida tropicalis MYA-3404
Source: Gene Ontology annotations
Aspect: molecular function
Evidence codes: IEA electronic annotation

Genes annotated directly: enables, IEA (227):
ADH1 ADH2 ADH5 AHP2 AIP2 ALD6 ALO1 ARA1 ARD ARH2 AYR1 AYR2 BNA4 CBP1 CBR1 CFL11 COQ6 CTRG_00011 CTRG_00093 CTRG_00142 CTRG_00152 CTRG_00196 CTRG_00245 CTRG_00251 CTRG_00265
CTRG_00327 CTRG_00413 CTRG_00423 CTRG_00491 CTRG_00508 CTRG_00532 CTRG_00572 CTRG_00580 CTRG_00584 CTRG_00589 CTRG_00620 CTRG_00661 CTRG_01002 CTRG_01015 CTRG_01034 CTRG_01099 CTRG_01110 CTRG_01149 CTRG_01152 CTRG_01154 CTRG_01201 CTRG_01219 CTRG_01245 CTRG_01329 CTRG_01331
CTRG_01335 CTRG_01342 CTRG_01493 CTRG_01542 CTRG_01543 CTRG_01556 CTRG_01586 CTRG_01595 CTRG_01647 CTRG_01653 CTRG_01730 CTRG_01751 CTRG_01783 CTRG_01809 CTRG_01884 CTRG_02098 CTRG_02226 CTRG_02243 CTRG_02319 CTRG_02332 CTRG_02388 CTRG_02532 CTRG_02601 CTRG_02657 CTRG_02658
CTRG_02659 CTRG_02736 CTRG_02738 CTRG_02777 CTRG_02797 CTRG_02817 CTRG_02834 CTRG_02995 CTRG_02996 CTRG_03058 CTRG_03059 CTRG_03094 CTRG_03102 CTRG_03122 CTRG_03131 CTRG_03198 CTRG_03245 CTRG_03273 CTRG_03469 CTRG_03492 CTRG_03527 CTRG_03611 CTRG_03635 CTRG_03777 CTRG_03800
CTRG_03837 CTRG_03909 CTRG_03917 CTRG_03918 CTRG_04038 CTRG_04071 CTRG_04088 CTRG_04114 CTRG_04207 CTRG_04212 CTRG_04278 CTRG_04364 CTRG_04406 CTRG_04459 CTRG_04471 CTRG_04473 CTRG_04531 CTRG_04561 CTRG_04712 CTRG_04714 CTRG_04847 CTRG_04849 CTRG_04928 CTRG_04932 CTRG_04972
CTRG_05010 CTRG_05050 CTRG_05127 CTRG_05139 CTRG_05197 CTRG_05210 CTRG_05222 CTRG_05382 CTRG_05423 CTRG_05475 CTRG_05477 CTRG_05478 CTRG_05616 CTRG_05665 CTRG_05824 CTRG_05855 CTRG_05862 CTRG_05908 CTRG_05934 CTRG_05942 CTRG_05984 CTRG_05989 CTRG_05993 CTRG_05994 CTRG_06043
CTRG_06122 CYB2 DAO1 DIT2 DLD1 DOT5 EBP1 EBP7 ERG1 ERG25 ERG251 ERG3 ETR1 FAS1 FDH3 FET33 FMA1 FOX2 FRE3 FRE9 FRP1 FRP2 GDH2 GDH3 GLR1
GLT1 GND1 GPD1 GPD2 GRE3 HIS4 HOM6 HPD1 IFE1 IFE2 IFG3 IFR2 ILV5 KSR1 LPD1 LYS9 MCR1 MDH1 MDH1-1 MDH1-3 MET10 MRF1 MSC7 NCP1 NDE1
OFD1 OYE2 OYE32 PDX3 PRO2 PRO3 PRX1 PST1 PST2 PUT2 RIB5 RIP1 RNR21 RNR22 SDH1 SDH12 SDH2 SOU1 SUR2 TRP99 TRR1 UGA2 XYL2 YCP4 YHB5
YIM1 YMX6

Further genes annotated to more specific terms (164):
ALI1 ALK2 ALK6 ALK8 AMO1 AMO2 AOX1 AOX2 ARG5,6 ARO1 CAT1 CDG1 COX13 COX15 COX4 COX5 COX6 COX8 COX9 CTRG_00171 CTRG_00534 CTRG_00583 CTRG_00768 CTRG_01060 CTRG_01093
CTRG_01132 CTRG_01254 CTRG_01263 CTRG_01391 CTRG_01656 CTRG_01700 CTRG_01732 CTRG_01779 CTRG_01784 CTRG_01824 CTRG_01907 CTRG_01987 CTRG_01988 CTRG_02026 CTRG_02079 CTRG_02099 CTRG_02278 CTRG_02366 CTRG_02400 CTRG_02427 CTRG_02435 CTRG_02446 CTRG_02680 CTRG_02725 CTRG_02762
CTRG_02838 CTRG_02839 CTRG_02946 CTRG_02947 CTRG_02948 CTRG_02980 CTRG_03062 CTRG_03063 CTRG_03114 CTRG_03115 CTRG_03459 CTRG_03565 CTRG_03760 CTRG_03776 CTRG_03872 CTRG_03881 CTRG_03927 CTRG_03930 CTRG_04094 CTRG_04173 CTRG_04328 CTRG_04333 CTRG_04402 CTRG_04405 CTRG_04420
CTRG_04432 CTRG_04682 CTRG_04819 CTRG_05073 CTRG_05076 CTRG_05195 CTRG_05312 CTRG_05318 CTRG_05319 CTRG_05349 CTRG_05359 CTRG_05431 CTRG_05449 CTRG_05457 CTRG_05841 CTRG_05958 CTRG_06027 CTRG_06042 CTRG_06226 DES1 DFG10 DFR1 DUS4 ERG11 ERG24
ERG26 ERG27 ERG4 ERG5 ERO1 FAD2 FAD3 FDH1 FESUR1 GCV2 GPX3 GRX1 GRX3 HEM13 HEM14 HMG1 HMX1 HOM2 IDH1 IDH2 IDP1 IDP2 IFM3 KGD1 LEU2
LYS1 LYS12 MAE1 MCI4 MET1 MET13 MET16 MET8 MIS11 MXR1 NDH51 NUC2 OLE1 OLE2 OSM1 OSM2 PDA1 PDI1 POX1 POX1-3 PUT1 PXP2 QCR7 QCR8 QCR9
RNR1 RNR3 SER33 SLD1 SMM1 SOD2 TDH3 TRX1 TRX2 TTR1 TYR1 URA1 YFH1 ZWF1

GO term: oxidoreductase activity
Catalysis of an oxidation-reduction (redox) reaction, a reversible chemical reaction in which the oxidation state of an atom or atoms within a molecule is altered. One substrate acts as a hydrogen or electron donor and becomes oxidized, while the other acts as hydrogen or electron acceptor and becomes reduced.
Identifier: GO:0016491
Synonyms: redox activity
Parent terms: is a catalytic activity
Child terms with annotated genes: monooxygenase activity (22); steroid dehydrogenase activity (2); oxidoreductase activity, acting on CH-OH group of donors (60); oxidoreductase activity, acting on the CH-CH group of donors (29); oxidoreductase activity, acting on the CH-NH2 group of donors (10); oxidoreductase activity, acting on the CH-NH group of donors (11); oxidoreductase activity, acting on NAD(P)H (15); oxidoreductase activity, acting on other nitrogenous compounds as donors (1); oxidoreductase activity, acting on a sulfur group of donors (21); oxidoreductase activity, acting on a heme group of donors (10); oxidoreductase activity, acting on diphenols and related substances as donors (6); oxidoreductase activity, acting on peroxide as acceptor (11); oxidoreductase activity, acting on single donors with incorporation of molecular oxygen (8); oxidoreductase activity, acting on paired donors, with incorporation or reduction of molecular oxygen (42); oxidoreductase activity, acting on superoxide radicals as acceptor (4); oxidoreductase activity, acting on metal ions (4); oxidoreductase activity, acting on CH or CH2 groups (6); oxidoreductase activity, acting on the aldehyde or oxo group of donors (21); dioxygenase activity (17)
